GO term: acute inflammatory response
Species: Macaca mulatta
Database: Gene Ontology annotations
Description: Inflammation which comprises a rapid, short-lived, relatively uniform response to acute injury or antigenic challenge and is characterized by accumulations of fluid, plasma proteins, and granulocytic leukocytes. An acute inflammatory response occurs within a matter of minutes or hours, and either resolves within a few days or becomes a chronic inflammatory response.
Identifier: GO:0002526
Parent terms: is a inflammatory response
Child terms with annotated genes: kinin cascade (1); acute inflammatory response to antigenic stimulus (7); regulation of vascular permeability involved in acute inflammatory response (2); activation of plasma proteins involved in acute inflammatory response (1); activation of blood coagulation via clotting cascade (2); acute-phase response (7)
Aspect: biological process
Evidence codes: IBA biological aspect of ancestor; IEA electronic annotation

Genes annotated directly (1):
- NLRP6 (NLR family pyrin domain containing 6): involved in, IBA

Genes annotated directly: involved in, IEA (4):
- ACVR1 (activin A receptor type 1)
- SCN11A (sodium voltage-gated channel alpha subunit 11)
- SOD3 (superoxide dismutase 3)
- VNN1 (vanin 1)

Further genes annotated to more specific terms (18):
CD6, FCGR2A, ITIH4, AHSG, CRP, APCS, ANO6, ORM1, F3, ELANE, F12, FCGR3, LBP, C2CD4B, FCER1A, INS, C2CD4A, FCGR1A
